# hsa-miR-5010-5p

Organism: Homo sapiens
Source: ENCORI (starBase), predicted sites supported by Argonaute CLIP-seq

Targets (786):
CXCL12, ZFP91, ST3GAL2, FRMD4B, NF1, FAM234B, LNPEP, CD109, LTBP2, FMNL3, HSD17B12, EFHD1, CCDC97, ESR1, UBALD1, SMARCC2, PCDHGC4, CD74, ZNF346, NANOS1, MAP7D1, TMEM50A, PCDHGA5, INSR, SHANK2,
BLTP3A, LOX, KCNJ11, MIDN, AUTS2, PIP5K1C, SHANK3, WFS1, RAB11FIP5, FKBP10, SH2B1, ZNF202, BCL7A, IL11, PCDHGA2, RUNX1, GREB1, GDF11, ADAMTS9, RIF1, PCDHGA12, NSMF, SLC6A17, ELK3, ARID3A,
BMP1, KDM3B, TCF4, ATXN2L, SSR2, TBL1X, RFFL, PDIK1L, DLG3, RAD21, DGKQ, NREP, TPCN1, STAU1, FNBP1, MX2, BMP2, CCSER2, CDH11, MAP3K9, CYB561, CLOCK, REEP3, PPTC7, ZDHHC6,
SF3B1, ZNF746, SF3B3, AP1G1, PDPN, SP2, MCAM, CNTNAP1, SARS1, ACO2, ASAP1, VGLL3, DDX17, ZBTB4, CHRNA2, PRKAA1, STMN2, GOLGA1, FBN2, CYB5B, FZD2, AC132217.2, FAM199X, PPP1R16A, CPSF7,
MANBAL, ARFIP1, CALU, ZNF229, TOB2, PLK3, ACVR2B, PDE4D, KIF18B, SARM1, CDCA4, PCDHGA9, APPBP2, MAFF, YLPM1, ZBTB18, MAP4K4, ZDHHC9, PPP2R2D, NKAPD1, EHD1, ZNF276, SCAF4, KMT5A, PCDHGA6,
IL13RA1, COPG1, SERPINA1, NOVA2, BMF, MAN2C1, CCNI, LARP4, ARLN, PCDHGB2, ELK1, REST, RHOBTB2, PCDHGA3, RUBCN, MECP2, ZNF703, CPLX2, UBTF, PDZD4, SLC25A36, CDON, PRLR, FAM110B, PRR13,
PHF5A, ADGRF5, GOLGA8A, UBA1, HNRNPAB, PHF8, LAD1, BCLAF1, MYH10, RAB11FIP4, KPNA1, LZIC, CLDN11, LSM10, SETD1A, SGPL1, ZNF592, RAB4A, SEC31A, TMEM80, CCDC93, MACROH2A1, SNU13, ADGRL1, FAM219A,
KIFC2, SFRP1, SLC39A9, CSK, CARM1, NUP50, CAPN1, PTPRS, ZFHX4, LATS1, TRIM28, EMILIN1, AC120114.4, TNFAIP2, NECTIN2, ATN1, ABHD2, SASS6, PRKCSH, PCDHGA11, CERS2, WDR26, MXD1, NR3C1, PRCC,
AEN, CLEC14A, RAB12, CBX6, NFIC, CMIP, ITSN1, ANKRD52, E2F4, EHBP1, PHB2, NCOR2, BAZ2A, RAB5A, FBXO42, ZNF24, GNPNAT1, TMCC3, PCDHGB7, NAV2, SAMD4B, LONP2, TSPAN7, ASPNAT, ARRDC3,
ZFP36L2, RNF144A, BCCIP, WDCP, NAA20, AR, EFNB1, PTPN6, SPEN, FHIP2A, ADAP1, TAMALIN, KLHL26, TNRC6B, MTCL2, GNG2, ZBTB7B, UBALD2, PPP2R1A, UBL5, FBXW7, FBXL2, TRIO, THRA, RNF214,
PER1, CKAP5, SRF, FOXK2, DVL3, AFF4, VAT1, BSDC1, KCNC3, BRPF3, IGF2BP1, SPIN4, PABPC1, MEX3A, BHLHE41, NME4, S100A1, MKX, PBXIP1, CCNYL1, VANGL1, UBE2E3, ELOVL2, FAM117B, PISD,
MBNL3, SNX30, ZBTB7A, ABL2, NUMB, DCAF12, ZBED5, CAP2, TRAM2, CAAP1, SCAMP2, NAT16, STRIP1, NDST1, YWHAE, NDRG1, UBAP2L, SLC39A13, PEDS1-UBE2V1, SOX12, ATMIN, U2SURP, RRP1B, FKBP1A, KAZN,
NFAT5, EMC10, TNRC6A, ZNF148, AKAP11, SMG1, TAOK1, ONECUT2, RHBDF2, ROBO4, PAFAH1B1, DHCR7, SMAD2, CREBBP, POLR2A, UBE2V1, GLIPR2, MYRF, CACNA1E, PAQR3, GRWD1, EFNB2, ARHGAP23, HSPB8, FOXP4,
VPS37B, BET1L, ARIH1, NFIA, ACVR1B, ATG14, PWWP3A, CCDC124, SOCS4, IRF2BPL, PTMS, ZFP36L1, SRSF2, UBE2K, ZSWIM4, UBXN8, ATXN1, PELP1, ARHGAP35, SF3A2, CDK6, AGO2, WWC3, NHERF2, CCDC85C,
CCDC117, LPGAT1, PALS1, CALR, SUMF1, IRS4, PHC2, CELF1, SIK2, MIEF2, KCTD20, LDB1, SMAD3, PHLDA3, TSKU, FAR1, ZBTB37, NFIX, DLG4, KBTBD11-OT1, RCN1, TOR1AIP2, SREBF2, GXYLT2, CDCA7,
PGAP4, PCDHGA4, YPEL3, RNF24, PDXK, STK17B, DMWD, MMP2, ZSWIM3, FOSL1, PRR12, ARPP19, AP1S1, PSAP, CXADR, IL2RB, ARAF, TRIP11, CLSTN3, TNFRSF21, PTBP3, IGF2, ATXN1L, TENT5C, MAP1A,
ARFGEF1, FAM222B, ATP6V1B2, SOCS3, BMP2K, GLYR1, ZBTB35, FOXA1, HOXB8, SHMT2, AMOTL1, RBMX, FAM43A, PTPA, MVP, ITGA3, ARMC6, USP22, NIPSNAP1, AP2B1, PHKA1, MCC, STK10, LIMK2, POGZ,
CTNND1, IL6ST, KDM6B, TLE3, CREB3L2, DDX6, TYK2, SBNO2, PRXL2A, AMOT, TTC3, RERE, MDK, GPATCH8, FAM234A, CAP1, PABIR1, SEMA6A, POLR2M, NDEL1, TMEM167A, ZFHX3, MARK2, KMT2D, LCOR,
WDFY3, ENAH, HMGN5, KMT5C, GNA13, ABL1, DPYSL3, SYMPK, MIGA2, TCP11L1, RUFY2, BCKDK, POLE3, RNF167, LRFN1, PHYHIP, SLC36A1, WASF1, NRBP1, SLC9A1, STRN, PCDHGB1, COMMD9, PAG1, ASAH1,
P3H2, MBD6, POGK, ATXN7L3, HAUS4, NUCKS1, ATP9A, ADRA2A, ATF7, EIF4G2, NSD1, GSPT1, ST3GAL3, SP1, CHST14, NACC2, SLC30A1, KAT7, AFF1, KDELR1, SIRT2, FAM117A, DIAPH3, NCOA7, UBE2N,
AFDN, CTSB, LAPTM4B, PHLDB1, FURIN, IFIT2, B4GALT5, ARK2C, PHLPP1, GATAD2B, TENT4B, COL12A1, TACC1, STK38L, SORBS3, MEF2D, MYADM, SNX3, RARG, KLHL28, NCOA3, SRRM1, PCDHGA8, EIF4B, GTPBP10,
SLC29A1, GATA6, SLC71A2, AGAP1, SPIN1, GPC4, SERTAD2, WIPF2, DYNC1LI2, LITAF, METAP1, FEM1B, SPOCK1, NCEH1, EPB41L1, SOX4, GTF3C1, TRAPPC10, INAVA, EIF4EBP1, RNF216, C1orf198, BACE1, ZNF805, CLTC,
TSPAN14, TMEM184B, TKT, SAMD10, PNPLA6, SRSF1, SERPINE2, IFFO2, ARL5B, ARSK, EEFSEC, PCDHGA10, NLGN2, GNAI2, LDOC1, LARP1B, IGF1R, RBPMS2, DYRK1A, AKT1, LRATD2, NRARP, HNRNPU, SERINC2, DBNL,
PRKAG1, STK4, RUNX3, AP001931.2, KLHL3, BNIP2, VAPB, JUND, MYH9, SSX2IP, GPATCH2L, PDPR, RNF40, STK38, PFN2, ANKS6, SEPTIN9, VASP, CADM4, CRTC2, URM1, TBCC, PIAS3, PCDHGC3, SDC1,
GMEB2, QKI, LRATD1, BSN, PPP1R26, LCP1, BCL9L, ATP2B2, MYCBP2, BCL3, SPTY2D1, C19orf47, COL6A1, PCDHGB5, HEATR1, KHSRP, G3BP2, LRRC59, NR2F2, SPRED2, RNF141, ADM2, PRKACA, PCDHGB4, ZKSCAN8,
NONO, PTGFRN, PCDHGA7, CERT1, SETD5, SLC29A4, BCL2L2, WASL, GDI1, ACTB, GIMAP6, SRGAP1, HHIP, UBXN7, ANKRD33B, DIPK2A, DUSP7, WASHC4, SH3GL1, WIZ, MYT1L, SZRD1, PABPN1, INS-IGF2, ATP1A1,
SET, CDIP1, PSME3, HNF4A, PCDHGB6, TNPO2, ZNF704, MTSS2, STX1B, SPRED3, LGALS8, SLC7A5, SLC2A4, TP53INP1, TRIM32, ABI2, CBR4, ANKRD11, PEX26, EPSTI1, BIRC2, MTCH2, KIRREL1, MTA2, CBX5,
BCL9, LUZP1, PLCD3, SRRM2, NUFIP2, RARA, PDE3A, PATL1, THAP6, RNF169, OPA1, CDR2L, PPIF, SF1, RORB, MAP3K11, IER2, JMJD4, BLCAP, SNRPA, GIMAP1, MNT, PRMT6, CCND3, STC1,
TSC22D1, BCL2L1, IRF4, UBR4, MINK1, MSI2, MFHAS1, HOXA3, C5orf24, SERBP1, ZBTB39, NR1D1, SRL, PCDHGA1, SETD1B, PCDHGC5, MPZL1, ARK2N, PRKAR1B, TCOF1, JADE2, CALM1, SEPTIN6, NDUFS2, SATB1,
CNOT9, NOL4L, RAB5B, PEAR1, PEG10, PCDHGB3, USP12, CAMK2N1, TLE5, GSE1, LRRC8B, SLC12A6, MN1, SLC25A23, TAOK2, MIER2, HK2, SDF2, SYVN1, SEMA6B, RAPGEF6, MTFR1, WEE1, B4GALT6, SESN3,
UBAC2, PRPF38B, NACC1, PLEKHA1, M6PR, UBE2Z, MAN1A1, GPR137, TMCC1, CSF1, ZNF609, RHOC, IMPA2, NABP1, UBE2R2, CST3, MSI1, SMIM3, PRDM2, ARHGEF10, EDN1, XIAP, MAF, SLC44A2, PSENEN,
DOHH, HMGA1, CADM2, MAL2, SELENON, ATP2B1, UNK, MAVS, MAP4, VAMP2, PLPPR2
